Disease: developmental and epileptic encephalopathy 87
Species: Xenopus tropicalis
Database: Alliance of Genome Resources disease annotations
Description: A developmental and epileptic encephalopathy characterized by global developmental delay, severely impaired motor and cognitive development, hypotonia, and onset of frequent refractory seizures or infantile spasms between 6 and 15 months of age that has material basis in heterozygous mutation in the CDK19 gene on chromosome 6q21.
Identifier: DOID:0112221
Synonyms: DEE87; early infantile epileptic encephalopathy 87; EIEE87
Parent terms: is a early infantile epileptic encephalopathy; is a autosomal dominant disease; is a developmental and epileptic encephalopathy
Evidence codes: IEA electronic annotation

Associated genes (2):
- cdk19 (cyclin-dependent kinase 19): implicated via orthology, IEA based on CDK19 (Hsa), Cdk8 (Dme)
- cdk8 (cyclin-dependent kinase 8): implicated via orthology, IEA based on Cdk8 (Dme)
